PERPHENAZINE
Homo sapiens, Enrichr library DGIdb Drug Targets 2024

Set type: protein targets of a drug or compound
Resource: https://dgidb.org/

Genes (18):
ATXN2, CBX1, CYP2D6, DRD1, DRD2, GMNN, KCNH2, MAML3, MCPH1, MPHOSPH8, MTOR, PRKCE, RAD52, RGS4, SKOR2, THPO, TP53, UBE2N
